Gene list: PMC9742974-mmc2.xlsx-Differentially_expr_transcripts-BEN_GTF2IRD1
Species: Homo sapiens
Database: Harmonizome dataset Rummagene Transcription Factor Associations 2026
Study: PMC9742974
Set type: transcription factor
Association: gene-transcription factor associations from automated text-mining of biomedical literature
Measurement: association by text-mining

Genes (34):
RFC2, TOMM34, DHCR24, TXNRD1, DHCR7, NBR1, NRBP1, RAB5IF, CARD19, TLR6, HMGB3, TAPT1, H2AC8, TMEM97, RPUSD2, H1-2, H3C8, GSR, ISCU, ATP6V0E1, GAS2L3, NQO1, FDXR, MAP2K1, INKA2,
FAS, EMC7, VPS37A, H1-4, DNAJB4, C1orf174, DNAJC9, HNRNPL, HMGCS1
